# Gaucher's disease

Organism: Mus musculus
Source: miEAA, MNDR mature

microRNAs (9):
mmu-miR-29c-3p, mmu-miR-142b, mmu-miR-29a-5p, mmu-let-7b-5p, mmu-miR-142a-3p, mmu-miR-29b-3p, mmu-miR-29c-5p, mmu-miR-142a-5p, mmu-miR-29a-3p
